GO term: caveola
Species: Rattus norvegicus
Database: Gene Ontology annotations
Description: A membrane raft that forms small pit, depression, or invagination that communicates with the outside of a cell and extends inward, indenting the cytoplasm and the cell membrane. Examples include flask-shaped invaginations of the plasma membrane in adipocytes associated with caveolin proteins, and minute pits or incuppings of the cell membrane formed during pinocytosis. Caveolae may be pinched off to form free vesicles within the cytoplasm.
Identifier: GO:0005901
Synonyms: caveolae
Parent terms: is a plasma membrane raft
Child terms with annotated genes: caveolar macromolecular signaling complex (3); flotillin complex (10); caveola neck (1)
Aspect: cellular component
Evidence codes: IBA biological aspect of ancestor; IDA direct assay; IEA electronic annotation; ISO sequence orthology; ISS sequence or structural similarity; NAS non-traceable author statement; TAS traceable author statement

Genes annotated directly (58):
- Ldlr (low density lipoprotein receptor): located in, IDA PMID:12646183
- Atp1b1 (ATPase Na+/K+ transporting subunit beta 1): located in, IDA PMID:16624992
- Slc2a3 (solute carrier family 2 member 3): located in, IDA PMID:16419038
- Cav3 (caveolin 3): is active in, IBA | located in, IDA PMID:11884374; IDA PMID:16135403; IDA PMID:16479074; IDA PMID:16480946; 7 more
- Ptgs2 (prostaglandin-endoperoxide synthase 2): located in, IDA PMID:16479074
- Plvap (plasmalemma vesicle associated protein): located in, IDA PMID:10366592; NAS PMID:10366592; IEA; ISO
- Cavin3 (caveolae associated protein 3): is active in, IBA | located in, ISS; IEA; ISO
- Cavin4 (caveolae associated protein 4): is active in, IBA | located in, IDA PMID:24567387; IEA; ISO
- Adcy8 (adenylate cyclase 8): located in, IDA PMID:11744699; IEA
- Gnaq (G protein subunit alpha q): located in, IDA PMID:16730745
- Bmpr1a (bone morphogenetic protein receptor type 1A): colocalizes with, IEA | located in, ISO
- Cd36 (CD36 molecule): is active in, IBA | located in, IDA PMID:12637562
- Bmpr2 (bone morphogenetic protein receptor type 2): located in, IDA PMID:16271518; ISO
- Adcyap1r1 (ADCYAP receptor type I): located in, IDA PMID:17680996
- Slc27a1 (solute carrier family 27 member 1): located in, IDA PMID:16803459
- LOC134486712 (platelet glycoprotein 4-like): is active in, IBA | located in, IDA PMID:12637562
- Mapk1 (mitogen activated protein kinase 1): located in, TAS PMID:19565474; IDA PMID:24567387; IEA
- Ctsb (cathepsin B): located in, IDA PMID:16497156
- Adrb2 (adrenoceptor beta 2): located in, TAS PMID:12514203; IDA PMID:15961389
- Smpd2 (sphingomyelin phosphodiesterase 2): is active in, IBA | located in, IDA PMID:12473648
- Kcnd3 (potassium voltage-gated channel subfamily D member 3): located in, IDA PMID:20224290; IEA
- Pld2 (phospholipase D2): located in, IDA PMID:12429836
- Erbb4 (erb-b2 receptor tyrosine kinase 4): located in, IDA PMID:10381889
- Kcnd2 (potassium voltage-gated channel subfamily D member 2): located in, IDA PMID:20224290; IEA
- Adtrp (androgen-dependent TFPI-regulating protein): is active in, IBA | located in, IEA; ISO
- Hk1 (hexokinase 1): located in, IDA PMID:16419038
- Flot2 (flotillin 2): located in, IDA PMID:9858255; ISO
- Tsc2 (TSC complex subunit 2): located in, IDA PMID:15093748
- Lipe (lipase E, hormone sensitive type): located in, IEA; ISS PMID:17026959
- Slc22a6 (solute carrier family 22 member 6): located in, IDA PMID:16000875
- Hmox1 (heme oxygenase 1): located in, IDA PMID:15226268
- Atp1a1 (ATPase Na+/K+ transporting subunit alpha 1): located in, IDA PMID:16624992
- Cd36l1 (CD36 molecule like 1): is active in, IBA | located in, IDA PMID:12637562
- Cav1 (caveolin 1): is active in, IBA; ISO | located in, IDA PMID:16419038; IDA PMID:16480946; IDA PMID:18054955; IDA (part of astrocyte) PMID:19931615; 3 more
- Akap6 (A-kinase anchoring protein 6): located in, IDA PMID:20224290
- Flot1 (flotillin 1): located in, IDA PMID:17982011; IDA PMID:9858255; IEA; ISO
- Nos3 (nitric oxide synthase 3): located in, IDA PMID:29217667; IEA; ISO
- Slc2a1 (solute carrier family 2 member 1): located in, IDA PMID:16419038
- Cav2 (caveolin 2): is active in, IBA | located in, IDA PMID:16000875; IDA PMID:16624992; IEA; ISO; 1 more
- Grk2 (G protein-coupled receptor kinase 2): located in, IDA PMID:15626685
- Drd1 (dopamine receptor D1): located in, IDA PMID:15265765
- Tgfbr1 (transforming growth factor, beta receptor 1): located in, IDA PMID:17878231
- Cavin2 (caveolae associated protein 2): is active in, IBA | located in, ISS; IEA; ISO
- P2ry12 (purinergic receptor P2Y12): located in, IDA PMID:21879346
- Mlc1 (modulator of VRAC current 1): located in, IDA (part of astrocyte) PMID:19931615
- Fxyd1 (FXYD domain-containing ion transport regulator 1): located in, IDA PMID:23532852; IEA
- Atp1b3 (ATPase Na+/K+ transporting subunit beta 3): located in, IDA PMID:16624992
- Src (SRC proto-oncogene, non-receptor tyrosine kinase): located in, IDA PMID:20167931; IEA; ISO
- Vdr (vitamin D receptor): located in, IDA PMID:15272054
- Cavin1 (caveolae associated protein 1): is active in, IBA | located in, IDA PMID:16236245; IEA; ISO
- Mapk3 (mitogen activated protein kinase 3): located in, TAS PMID:19565474; IDA PMID:24567387; IEA
- Faslg (Fas ligand): located in, IDA PMID:15541714
- Scarb1 (scavenger receptor class B, member 1): is active in, IBA | located in, IEA; ISO
- Atp1a2 (ATPase Na+/K+ transporting subunit alpha 2): located in, IDA PMID:16624992
- Igf1r (insulin-like growth factor 1 receptor): located in, IDA PMID:18022157
- Hsp90aa1 (heat shock protein 90 alpha family class A member 1): is active in, IEA; ISO
- Lrp6 (LDL receptor related protein 6): colocalizes with, IEA | located in, ISO
- Tgfbr2 (transforming growth factor, beta receptor 2): located in, IDA PMID:17878231; ISO

Genes annotated directly: located in, IEA; ISO (6):
Cdh15, Pacsin2, Hck, Kif18a, Lrp8, Jak2

Genes annotated directly: located in, ISO (18):
- Myof (myoferlin)
- Sele (selectin E)
- Irs1 (insulin receptor substrate 1)
- Kcnma1 (potassium calcium-activated channel subfamily M alpha 1)
- Nos1ap (nitric oxide synthase 1 adaptor protein)
- Smo (smoothened, frizzled class receptor)
- Hdac6 (histone deacetylase 6)
- Nos1 (nitric oxide synthase 1)
- Aqp1 (aquaporin 1)
- Insr (insulin receptor)
- Dlc1 (DLC1 Rho GTPase activating protein)
- Cln3 (CLN3 lysosomal/endosomal transmembrane protein, battenin)
- Trpc4 (transient receptor potential cation channel, subfamily C, member 4)
- Cacna1h (calcium voltage-gated channel subunit alpha1 H)
- Tfpi (tissue factor pathway inhibitor)
- Ptch1 (patched 1)
- Rangrf (RAN guanine nucleotide release factor)
- Cdh13 (cadherin 13)

Genes annotated directly: located in, IEA (8):
- AABR07054614.1
- Adra1a (adrenoceptor alpha 1A)
- Adra1b (adrenoceptor alpha 1B)
- Efna5 (ephrin A5)
- ENSRNOG00000067941
- Htr2a (5-hydroxytryptamine receptor 2A)
- Neu3 (neuraminidase 3)
- Nlk (nemo like kinase)

Genes annotated directly: located in, ISS; IEA; ISO (5):
Ehd2, Plpp1, Asah2, Entpd1, Popdc1

Genes annotated directly: located in, ISS; ISO (4):
F2r, Plpp2, Ptgis, Scn5a

Shown not to apply (1):
- Emp2 (epithelial membrane protein 2): colocalizes with, ISS | located in, ISO

Further genes annotated to more specific terms (10):
- Coro1c (coronin 1C)
- Sorbs1 (sorbin and SH3 domain containing 1)
- Ctnna1 (catenin alpha 1)
- Slc6a3 (solute carrier family 6 member 3)
- Lrrk2 (leucine-rich repeat kinase 2)
- Ctnnd1 (catenin delta 1)
- Cbl (Cbl proto-oncogene)
- Ctnnb1 (catenin beta 1)
- Cacna1c (calcium voltage-gated channel subunit alpha1 C)
- Cdh1 (cadherin 1)
